# ZIRAM

Organism: Homo sapiens
Source: Harmonizome dataset DGIdb Drug Targets 2026
Set type: drug
Association: protein-drug associations by data aggregation and curation
Measurement: association by data aggregation

A dithiocarbamate salt that is the zinc salt of dimethyldithiocarbamic acid. It is a broad-spectrum fungicide that is also used to accelerate the vulcanisation of rubber. (Chemical Entities of Biological Interest Ontology, CHEBI_79736)

Genes (13):
- TDP1 (tyrosyl-DNA phosphodiesterase 1)
- THRB (thyroid hormone receptor beta)
- RORC (RAR related orphan receptor C)
- PPARD (peroxisome proliferator activated receptor delta)
- ALOX15 (arachidonate 15-lipoxygenase)
- MAPK1 (mitogen-activated protein kinase 1)
- ESR1 (estrogen receptor 1)
- KCNH2 (potassium voltage-gated channel subfamily H member 2)
- ALDH1A1 (aldehyde dehydrogenase 1 family member A1)
- HSD17B10 (hydroxysteroid 17-beta dehydrogenase 10)
- TP53 (tumor protein p53)
- VDR (vitamin D receptor)
- AR (androgen receptor)

Link: https://dgidb.org/results?searchType=drug&searchTerms=ZIRAM
